protein auto-ADP-ribosylation (GO:0070213)
Homo sapiens, miEAA, GO Annotations indirect mature

microRNAs (283):
hsa-let-7a-5p, hsa-let-7b-5p, hsa-let-7c-5p, hsa-let-7d-5p, hsa-let-7e-5p, hsa-let-7f-5p, hsa-let-7g-5p, hsa-let-7i-5p, hsa-miR-1-3p, hsa-miR-106a-5p, hsa-miR-106b-5p, hsa-miR-1183, hsa-miR-122-5p, hsa-miR-1225-3p, hsa-miR-1225-5p, hsa-miR-1229-5p, hsa-miR-1233-5p, hsa-miR-124-3p, hsa-miR-1245b-3p, hsa-miR-1247-3p, hsa-miR-1249-5p, hsa-miR-1253, hsa-miR-125b-2-3p, hsa-miR-125b-5p, hsa-miR-1277-5p,
hsa-miR-128-3p, hsa-miR-1285-3p, hsa-miR-129-1-3p, hsa-miR-129-2-3p, hsa-miR-1301-3p, hsa-miR-1303, hsa-miR-130a-3p, hsa-miR-130b-3p, hsa-miR-132-3p, hsa-miR-1321, hsa-miR-136-3p, hsa-miR-141-3p, hsa-miR-142-3p, hsa-miR-145-5p, hsa-miR-149-3p, hsa-miR-149-5p, hsa-miR-17-5p, hsa-miR-1827, hsa-miR-1910-3p, hsa-miR-192-5p, hsa-miR-193b-3p, hsa-miR-196a-3p, hsa-miR-19a-3p, hsa-miR-19b-3p, hsa-miR-200a-3p,
hsa-miR-202-3p, hsa-miR-20a-5p, hsa-miR-20b-5p, hsa-miR-21-5p, hsa-miR-212-3p, hsa-miR-215-5p, hsa-miR-216b-5p, hsa-miR-218-5p, hsa-miR-219b-3p, hsa-miR-221-3p, hsa-miR-221-5p, hsa-miR-223-3p, hsa-miR-24-3p, hsa-miR-2467-3p, hsa-miR-26b-5p, hsa-miR-301a-3p, hsa-miR-301b-3p, hsa-miR-302a-3p, hsa-miR-302b-3p, hsa-miR-302c-3p, hsa-miR-302d-3p, hsa-miR-302e, hsa-miR-302f, hsa-miR-30b-5p, hsa-miR-30e-5p,
hsa-miR-31-3p, hsa-miR-31-5p, hsa-miR-3120-5p, hsa-miR-3122, hsa-miR-3123, hsa-miR-3128, hsa-miR-3187-3p, hsa-miR-3187-5p, hsa-miR-3189-3p, hsa-miR-324-3p, hsa-miR-324-5p, hsa-miR-335-5p, hsa-miR-339-5p, hsa-miR-33a-3p, hsa-miR-34b-3p, hsa-miR-3529-5p, hsa-miR-3609, hsa-miR-3612, hsa-miR-3614-5p, hsa-miR-365a-5p, hsa-miR-365b-5p, hsa-miR-3663-5p, hsa-miR-3664-5p, hsa-miR-3666, hsa-miR-3677-5p,
hsa-miR-3689d, hsa-miR-3714, hsa-miR-371a-5p, hsa-miR-371b-5p, hsa-miR-372-3p, hsa-miR-372-5p, hsa-miR-373-3p, hsa-miR-373-5p, hsa-miR-374a-3p, hsa-miR-375-3p, hsa-miR-376a-3p, hsa-miR-377-5p, hsa-miR-378a-5p, hsa-miR-379-5p, hsa-miR-3910, hsa-miR-3913-5p, hsa-miR-3925-5p, hsa-miR-3929, hsa-miR-3943, hsa-miR-421, hsa-miR-4257, hsa-miR-4267, hsa-miR-4268, hsa-miR-4284, hsa-miR-4295,
hsa-miR-4307, hsa-miR-4323, hsa-miR-4330, hsa-miR-4432, hsa-miR-4435, hsa-miR-4451, hsa-miR-4455, hsa-miR-4457, hsa-miR-4458, hsa-miR-4475, hsa-miR-4478, hsa-miR-4500, hsa-miR-4505, hsa-miR-450a-1-3p, hsa-miR-4510, hsa-miR-4522, hsa-miR-4536-5p, hsa-miR-454-3p, hsa-miR-454-5p, hsa-miR-455-3p, hsa-miR-4635, hsa-miR-4642, hsa-miR-4649-3p, hsa-miR-4650-3p, hsa-miR-4670-3p,
hsa-miR-4687-5p, hsa-miR-4693-5p, hsa-miR-4696, hsa-miR-4701-5p, hsa-miR-4709-5p, hsa-miR-4716-5p, hsa-miR-4722-5p, hsa-miR-4728-5p, hsa-miR-4739, hsa-miR-4755-3p, hsa-miR-4756-5p, hsa-miR-4768-3p, hsa-miR-4775, hsa-miR-4779, hsa-miR-4781-3p, hsa-miR-4796-3p, hsa-miR-4799-5p, hsa-miR-484, hsa-miR-485-5p, hsa-miR-490-3p, hsa-miR-506-3p, hsa-miR-512-3p, hsa-miR-513b-5p, hsa-miR-5189-5p, hsa-miR-519a-3p,
hsa-miR-519b-3p, hsa-miR-519c-3p, hsa-miR-519d-3p, hsa-miR-520a-3p, hsa-miR-520b-3p, hsa-miR-520c-3p, hsa-miR-520d-3p, hsa-miR-520e-3p, hsa-miR-526b-3p, hsa-miR-526b-5p, hsa-miR-541-5p, hsa-miR-548ag, hsa-miR-548ah-5p, hsa-miR-548ai, hsa-miR-548as-3p, hsa-miR-548ba, hsa-miR-548m, hsa-miR-548s, hsa-miR-555, hsa-miR-5582-5p, hsa-miR-5589-5p, hsa-miR-5692a, hsa-miR-570-3p, hsa-miR-570-5p, hsa-miR-577,
hsa-miR-5787, hsa-miR-580-3p, hsa-miR-588, hsa-miR-589-3p, hsa-miR-590-3p, hsa-miR-6073, hsa-miR-6077, hsa-miR-6079, hsa-miR-6086, hsa-miR-609, hsa-miR-612, hsa-miR-6127, hsa-miR-6129, hsa-miR-6130, hsa-miR-6131, hsa-miR-6133, hsa-miR-6134, hsa-miR-615-3p, hsa-miR-616-5p, hsa-miR-619-3p, hsa-miR-624-3p, hsa-miR-630, hsa-miR-6499-3p, hsa-miR-650, hsa-miR-6500-3p,
hsa-miR-6510-3p, hsa-miR-6511a-5p, hsa-miR-6513-5p, hsa-miR-6516-5p, hsa-miR-661, hsa-miR-665, hsa-miR-6736-3p, hsa-miR-6746-5p, hsa-miR-6769a-3p, hsa-miR-6770-5p, hsa-miR-6771-3p, hsa-miR-6771-5p, hsa-miR-6772-5p, hsa-miR-6776-5p, hsa-miR-6778-5p, hsa-miR-6779-3p, hsa-miR-6785-5p, hsa-miR-6790-3p, hsa-miR-6793-3p, hsa-miR-6797-5p, hsa-miR-6799-5p, hsa-miR-6807-5p, hsa-miR-6808-5p, hsa-miR-6809-5p, hsa-miR-6815-5p,
hsa-miR-6821-3p, hsa-miR-6843-3p, hsa-miR-6847-3p, hsa-miR-6848-3p, hsa-miR-6849-3p, hsa-miR-6851-5p, hsa-miR-6860, hsa-miR-6865-5p, hsa-miR-6880-5p, hsa-miR-6883-5p, hsa-miR-6884-5p, hsa-miR-6887-3p, hsa-miR-6888-3p, hsa-miR-6893-5p, hsa-miR-6894-5p, hsa-miR-7-5p, hsa-miR-708-5p, hsa-miR-7106-5p, hsa-miR-7160-5p, hsa-miR-7162-3p, hsa-miR-744-5p, hsa-miR-765, hsa-miR-769-5p, hsa-miR-7847-3p, hsa-miR-7851-3p,
hsa-miR-7854-3p, hsa-miR-8073, hsa-miR-874-3p, hsa-miR-93-3p, hsa-miR-93-5p, hsa-miR-939-3p, hsa-miR-940, hsa-miR-98-5p
